Organism: Homo sapiens
Source: ChEA3 tissue library, upper GI
Content: genes co-expressed with the factor in samples of this tissue

Co-expressed genes (300):
NTM, CTD-2651C21.3, TYRP1, HMGN2P4, C11orf21, RP1-121G13.3, SERPINI1, PHOSPHO1, KRT90P, PRDM13, RP11-1084J3.1, NRBF2P3, NF1P9, KRTAP5-7, SPDYE22P, SPMIP3, ACSM4, EEF1DP4, CR1L, PAICSP4, HADHAP1, GAPDHP76, TRMT112P6, DMRT2, RP11-453D16.2,
SLC25A39, PPIAP31, RP11-32P22.1, NTAN1P3, RHAG, AC002543.2, ALAS2, NHLRC1, HMBS, EPB42, CICP11, TENT5C, GNGT2, H2BC16P, YPEL4, TMPRSS9, TSPAN32, IQCF3, SELENBP1, GYPA, BPIFC, HBBP1, KLF1, RAB2B, PTGS2,
C2orf15, AMY1A, RUNDC3A, NT5DC4, ANKRD26P1, ALOX12P2, ASS1P2, RP3-509L4.3, USP9YP4, ARL4A, RP11-195F19.5, TMCC2, GCM1, HBQ1, AHSP, LPIN2, RARRES1, SLC25A37, C9orf78, FGFR1OP2, GYPB, RP11-266L9.1, KCNJ10, MYL12AP1, CYP4X1,
FECH, MEIOB, FAM217A, ANKRD55, TCP11L2, SEC14L3, TRIM60P18, CPEB4, RP11-428L21.2, BPGM, SRPX, RP11-341D18.2, ARG1, BLVRB, SMIM10, HMGN2, TRIM58, OAZ1, DCUN1D1, HAPLN1, MEAF6, SECISBP2, BCL2L1, PLEK2, MPP1,
GLRX5, HPS1, TCL1A, KEL, RP11-482L11.1, ATG4A, LYL1, COX4I2, NDEL1, TRPC6, RP11-328J14.2, TMEM9B, C3P1, SDCBPP2, PCDHGA9, BRS3, CCNDBP1, AC016577.1, AGK, TMEM14B, MAP1LC3B, PLIN5, SEPTIN7P2, AMY1B, RPL21P122,
ARHGAP19-SLIT1, PCDHGA8, FOXB2, NARF, SRSF8, OSBP2, VPS37A, ATP13A5, SCN2B, HBM, KIF14, TEC, FOXN4, MIMS2, C1QTNF5, CD58, NEIL2, GMPR, LGALS1, GUK1, NCOA4, CAMKMT, GJA9, FBXW4P1, AC073657.1,
PLEKHG4B, PSMF1, ANAPC11, CAMK2A, CTD-2319I12.10, IGIP, R3HDM4, TRPV2, CD177, BTF3P4, AGTR2, CRIPTO3, UNC45B, FAM178B, CA13, GGNBP1, GAPDHP68, HEMGN, HBB, SLC18A1, RP11-9D8.1, RAP2C, DPT, FABP7, RP11-331G2.6,
GYPC, SLC4A1, MID1, TBX5, METTL21EP, ZFP2, UBB, CNPY4, DPM2, IRF5P1, MYL4, GAPDHP1, PCGF5, ISCU, FOXL1, CHST11, RP9, SEPHS1, USP1, GLIPR1, IL18R1, HSPB2, DDX59, CKS1B, PLA2G2C,
FAM181B, RP11-81A1.3, CCNA2, MANEA, RP11-33O4.2, CCDC144BP, RNF11, ZRSR2P1, GUCY1B2, CDKN2D, H2BC11, ZBTB8A, ERLEC1P1, DNAJC27, MSMO1, MZT1, XRCC4, ADIPOR1, SEC62, DNAAF6, NEXMIF, MED16, GLB1L2, KIAA0586, IGHVII-28-2,
ARHGAP42, GTF2B, CHID1, CLEC12A, RP11-74M13.4, SMPD4P1, MDFIC, RNLS, RSRC1, SPIN4, AS3MT, MTMR12, COL6A6, RLIMP1, COL15A1, TFPI, PPP2R5B, RNF123, DYNLL1, POM121L1P, CDKL2, MORC3, TBC1D23, TMOD1, LHFPL6,
COG2, ARL13B, RP11-252A24.2, MOSPD1, DEPDC1B, RP5-1187M17.10, HRH4, PIM1, SPHAR, RP11-366M4.1, AC013439.4, RHEX, ASLP1, TMEM200A, COL5A3, MIP, INPP5K, GAB4, PCDHGB4, ARL11, PRPF38B, HBG1, ZNF451, NUGGC, ZNF418,
SERPINB9, CLDN14, C22orf15, ELOF1, E2F2, RSAD2, SFRP4, PDCD10, DCK, R3HDM1, MYO18A, ACAN, ITGA10, GCKR, LRRN4CL, TESC, AC079753.4, MXI1, LIMCH1, SGO2, ERMAP, CENPP, PPOX, POU3F1, NUFIP2

Transcription factor: PRRX1 (paired related homeobox 1)
